# 3'-5'-exoribonuclease activity involved in mature miRNA 3'-end processing

Organism: Caenorhabditis elegans
Source: Gene Ontology annotations
Aspect: molecular function
Evidence codes: ISS sequence or structural similarity

Catalysis of the sequential cleavage of mononucleotides from a free 3' terminus of an RNA molecule that contributes to forming distinct miRNA isoforms from a mature miRNA.

Genes annotated directly (1):
- mut-7 (Exonuclease mut-7): enables, ISS PMID:10535732

Identifier: GO:0044748
Parent terms: is a 3'-5'-RNA exonuclease activity
